# lethal congenital contracture syndrome 12

Organism: Xenopus laevis
Source: Alliance of Genome Resources disease annotations
Evidence codes: IEA electronic annotation

A lethal congenital contracture syndrome characterized by onset in utero that results in death in utero or during the perinatal period unless there is significant medical intervention, including mechanical ventilation and parenteral/ tube-feeding; however these patients also die in infancy or in the first years of life that has material basis in homozygous mutation in the dystonin gene on chromosome 6p12.

Associated genes (2):
- dst.L (dystonin L homeolog): implicated via orthology, IEA based on DST (Hsa)
- dst.S (dystonin S homeolog): implicated via orthology, IEA based on DST (Hsa)

Identifier: DOID:0061268
Parent terms: is a lethal congenital contracture syndrome
